developmental and epileptic encephalopathy 73
Homo sapiens, Rat Genome Database disease ontology annotations

A developmental and epileptic encephalopathy characterized by onset in the months of life of refractory seizures, profound developmental delay, failure to thrive, hypotonia, and are unable to walk, speak, or feed properly that has material basis in heterozygous mutation in the RNF13 gene on chromosome 3q25.1.

Identifier: DOID:0112209
Synonyms: DEE73; early infantile epileptic encephalopathy 73; EIEE73; RNF13-related condition
Parent terms: is a early infantile epileptic encephalopathy; is a autosomal dominant disease; is a developmental and epileptic encephalopathy
Evidence codes: IAGP association of genotype and phenotype

Genes annotated directly (1):
- RNF13 (ring finger protein 13): IAGP from ClinVar; IAGP from OMIM; IAGP from ClinVar PMID:25741868; 1 more
